16760442-SuppTable5-2
Homo sapiens, Harmonizome dataset GeneSigDB Published Gene Signatures

Study: PMID:16760442
Link: http://genesigdb.org/genesigdb/signaturedetail.jsp?signatureId=16760442-SuppTable5-2
Set type: PubMedID
Association: gene-PubMedID associations by PubMedID of publication reporting gene signature
Measurement: association by data aggregation

Genes (14):
- ARHGAP25 (Rho GTPase activating protein 25)
- BCL2A1 (BCL2 related protein A1)
- BCL3 (BCL3 transcription coactivator)
- CD40 (CD40 molecule)
- CD44 (CD44 molecule (IN blood group))
- CFLAR (CASP8 and FADD like apoptosis regulator)
- CRIP1 (cysteine rich protein 1)
- CTSH (cathepsin H)
- FNBP1 (formin binding protein 1)
- MDFIC (MyoD family inhibitor domain containing)
- NFKBIA (NFKB inhibitor alpha)
- S100A11 (S100 calcium binding protein A11)
- SQSTM1 (sequestosome 1)
- STAT3 (signal transducer and activator of transcription 3)
